cytoplasm (part 1 of 2)
Caenorhabditis elegans, Gene Ontology annotations

The contents of a cell excluding the plasma membrane and nucleus, but including other subcellular structures.

Identifier: GO:0005737
Parent terms: is a cellular anatomical structure; part of intracellular anatomical structure
Child terms with annotated genes: cytoplasmic ubiquitin ligase complex (4); protein phosphatase type 1 complex (2); cytoplasmic exosome (RNase complex) (10); phagophore assembly site (24); mitochondrion (819); vacuole (240); endoplasmic reticulum (630); endoplasmic reticulum-Golgi intermediate compartment (30); Golgi apparatus (378); cytosol (672); eukaryotic translation initiation factor 2 complex (4); eukaryotic translation initiation factor 2B complex (5); eukaryotic translation initiation factor 3 complex (15); eukaryotic translation elongation factor 1 complex (2); nascent polypeptide-associated complex (2); cytoplasmic microtubule (28); cell cortex (133); acetolactate synthase complex (1); phosphorylase kinase complex (3); protein farnesyltransferase complex (2); Rab-protein geranylgeranyltransferase complex (3); phenylalanine-tRNA ligase complex (2); eukaryotic translation initiation factor 4F complex (8); sarcoplasm (26); methionyl glutamyl tRNA synthetase complex (1); glutamate-cysteine ligase complex (2); translation release factor complex (2); membrane coat (36); SNARE complex (28); SCAR complex (5); PAN complex (2); cytoplasmic vesicle (427); N-terminal protein acetyltransferase complex (9); Atg12-Atg5-Atg16 complex (4); proteasome storage granule (2); pICln-Sm protein complex (5); SMN-Sm protein complex (9); cytoplasmic ribonucleoprotein granule (160); microbody (98); RAVE complex (2); contractile muscle fiber (154); fusome (1); tricarboxylic acid cycle heteromeric enzyme complex (8); perinuclear region of cytoplasm (116); signal recognition particle (12); Ski complex (2); germ plasm (99); yolk (4); phagophore (2); FHF complex (3); translation initiation complex (2); cytosolic translation preinitiation complex (15); WASH complex (6); phosphopantothenoylcysteine decarboxylase complex (1); ciliary plasm (41); dense body (3); cytoplasmic region (12); neuron projection cytoplasm (21); iron-sulfur cluster assembly complex (6); Atg1/ULK1 kinase complex (3)
Aspect: cellular component
Further genes annotated only to more specific terms: 2410
Evidence codes: EXP inferred from experiment; HDA high-throughput direct assay; IBA biological aspect of ancestor; IC inferred by curator; IDA direct assay; IEA electronic annotation; IMP mutant phenotype; ISS sequence or structural similarity; NAS non-traceable author statement; TAS traceable author statement

Genes annotated directly (663):
- aak-2 (5'-AMP-activated protein kinase catalytic subunit alpha-2): is active in, IBA | located in, IDA PMID:18408008; IEA
- abi-1: located in, IDA PMID:19168673
- abl-1: located in, EXP PMID:27780040; IEA; ISS PMID:15273685
- act-2 (Actin-2): located in, IDA PMID:16407404
- adh-5: located in, NAS PMID:7608988; IEA
- adr-1: is active in, IBA | located in, EXP PMID:18719245; IEA
- adr-2: is active in, IBA | located in, IDA PMID:18780728; IEA
- age-1: is active in, IBA | located in, IDA PMID:23543623
- aho-3: located in, IDA PMID:22512337
- ain-1: located in, IDA PMID:23619095
- aip-1: is active in, IBA | located in, IDA PMID:11525245
- alg-1: is active in, IBA | located in, IDA PMID:16109369
- alg-2: is active in, IBA | located in, IDA PMID:17381296
- alg-3: is active in, IBA | located in, IDA PMID:20133686; IDA PMID:22548001; IEA
- alg-4 (Putative protein tag-76): is active in, IBA | located in, IEA; ISS PMID:20133686
- alg-5: is active in, IBA | located in, IDA PMID:28645154
- alkb-8: is active in, IBA | located in, IDA PMID:22065580
- allo-1: located in, IDA PMID:29255173; IEA
- anc-1: located in, IDA PMID:12169658; IEA
- ani-1: located in, IDA PMID:21737681
- ani-2: located in, IDA PMID:15930113
- ape-1: located in, ISS PMID:12524540
- app-1: located in, IDA PMID:11606206; IEA
- apr-1: located in, IDA PMID:10766743; EXP PMID:17276345; IEA
- aptf-2: located in, IDA PMID:27176626; IEA
- apx-1: located in, EXP PMID:8674418; IEA
- ari-1.1: is active in, IBA | located in, IDA PMID:16457801; IEA
- arl-1: is active in, IBA | located in, EXP PMID:21408209; IEA
- arl-6: is active in, IBA | located in, EXP PMID:15314642; IEA
- arrd-15 (Arrestin C-terminal-like domain-containing protein;Arrestin domain-containing protein 15): is active in, IBA | located in, HDA (part of body wall muscle cell) PMID:21611156
- arx-1: located in, IDA PMID:12640035
- arx-5: located in, HDA (part of body wall muscle cell) PMID:21611156
- arx-7: located in, IDA PMID:12640035
- asp-1: located in, IDA (part of intestinal cell) PMID:10854422; IEA
- asp-3: located in, IDA PMID:12410314; IEA
- asp-4: located in, IDA PMID:12410314; IEA
- atfs-1: located in, HDA PMID:20188671; EXP PMID:22700657; IEA
- atg-13: located in, NAS PMID:19377305; IEA
- atg-16.1: located in, IDA PMID:24185444; NAS PMID:24185444; IEA
- atg-16.2: located in, IDA PMID:24185444; NAS PMID:24185444; IEA
- atg-18: located in, IDA PMID:25124690; IEA
- atg-2: located in, IDA PMID:21802374; IEA
- atg-4.1: is active in, IBA | located in, IDA PMID:22767594; EXP PMID:30880001; IEA
- atg-4.2: is active in, IBA | located in, EXP PMID:30880001; IEA
- atg-5: located in, NAS PMID:24185444; IEA
- atg-9: located in, IDA PMID:22885670
- atgl-1: located in, EXP PMID:26098762; IEA
- atx-2: located in, IDA PMID:15342467; EXP PMID:27457958; IDA PMID:27689799; IEA
- atx-3: located in, IDA PMID:17234717; EXP PMID:21526185; IEA
- baf-1: located in, IDA PMID:17698609
- bar-1: is active in, IBA | located in, EXP PMID:15820693; IDA PMID:9716532; IEA
- bas-1 (Aromatic-L-amino-acid decarboxylase): is active in, IBA | located in, ISS PMID:15287963
- bec-1: located in, IDA PMID:16111945; IEA
- blmp-1: is active in, IBA | located in, IDA PMID:21408209; IEA
- brc-1: located in, EXP PMID:16628214; IEA
- brd-1: located in, EXP PMID:16628214; IEA
- bre-3: is active in, IBA | located in, IDA PMID:12944392; IEA
- bro-1: located in, EXP PMID:17933794; IEA
- C35E7.6: is active in, IBA | located in, IDA PMID:19167332
- C47B2.2: located in, HDA (part of body wall muscle cell) PMID:21611156
- cacn-1: is active in, IBA | located in, IDA PMID:20188721; IEA
- cap-2: located in, IDA PMID:7950325; IEA
- car-1: located in, IDA PMID:16221731; IDA PMID:16267265; IEA
- cbp-1: located in, IDA PMID:11040214
- cbpl-1: located in, HDA (part of body wall muscle cell) PMID:21611156
- cbs-1: is active in, IBA | located in, IDA PMID:22240119; IEA
- ccdc-55: located in, IDA (part of distal tip cell) PMID:22285439; IEA
- ccf-1: located in, IDA (part of germ cell) PMID:23843623; IEA
- ccm-3: located in, IDA (part of excretory canal; part of oocyte) PMID:25743393; IEA
- cdc-14: is active in, IBA | located in, EXP PMID:12213836; IDA PMID:15247923; IDA PMID:21723944; IEA
- cdc-42: located in, IDA PMID:16996049; EXP PMID:21408209; IEA
- cdc-48.1: located in, EXP PMID:17369820; IDA PMID:22735043; IEA
- cdc-48.2: located in, EXP PMID:17369820; IEA
- cdc-48.3: is active in, IBA | located in, IDA PMID:18854144; IEA
- cdc-6: located in, IDA PMID:17509881
- cdh-3: located in, IDA PMID:9012534
- cdk-1: located in, IDA PMID:10207147; IDA PMID:20053678; IEA
- cdk-11.1: located in, IDA PMID:29886128; IEA
- cdk-11.2: located in, IDA PMID:29886128; IEA
- cdk-5: is active in, IBA | located in, EXP PMID:20510931; IEA
- cdka-1: is active in, IBA | located in, EXP PMID:20510931; IEA
- cdl-1: is active in, IBA | located in, TAS PMID:11782412
- cdt-1: located in, IDA PMID:12815436
- cebp-1: located in, IDA PMID:19737525; IEA
- ced-12: located in, IDA PMID:11703939; IEA
- ced-3 (Cell death protein 3 subunit p17): is active in, IBA | located in, EXP PMID:27723735; IEA
- ced-9: located in, IDA PMID:17021039; IEA
- ceh-13: located in, IDA PMID:12812794; IDA PMID:9334268
- ceh-16: located in, EXP PMID:19607822; IEA
- ceh-6: located in, IDA PMID:11171402; IDA PMID:17660295
- cgef-1: is active in, IBA | located in, IDA PMID:19923324
- cgh-1: located in, EXP PMID:11546739; IEA
- cgr-1: is active in, IBA | located in, IDA PMID:16219793
- chc-1: located in, IDA PMID:24961801; IEA
- chk-1: located in, EXP PMID:26073019; IEA
- cid-1: located in, IDA PMID:19804759
- cif-1: located in, NAS PMID:12781129; IEA
- cka-1: is active in, IBA | located in, IDA PMID:11134024
- ckk-1: located in, IDA PMID:10428833; IEA
- clk-2: located in, IDA PMID:11641227
- cln-3.1: located in, IDA PMID:16435200
- cls-2: located in, IDA PMID:22613359
- cmk-1: is active in, IBA | located in, IDA PMID:14711416; IEA
- cnb-1: located in, EXP PMID:12221132; IEA
- cnt-1: located in, IDA PMID:25383666; IEA
- cpb-1 (Cytoplasmic polyadenylation element-binding protein 1): is active in, IBA | located in, IDA PMID:11040214
- cpi-2: is active in, IBA | located in, IDA PMID:16857685; IEA
- cpl-1 (Cathepsin L-like): located in, IDA PMID:16857685
- crb-1: located in, IDA PMID:11161560; IEA
- crt-1: located in, IDA PMID:11553721
- crtc-1: is active in, IBA | located in, IDA PMID:24855942; IEA
- csn-1: located in, NAS PMID:12781129; IEA
- csn-2: located in, NAS PMID:12781129; IEA
- csn-3: located in, NAS PMID:12781129; IEA
- csn-4: located in, NAS PMID:12781129; IEA
- csn-5: is active in, IBA | located in, IDA PMID:12435362; NAS PMID:12781129; IEA
- csn-6: located in, NAS PMID:12781129; IEA
- csnk-1: is active in, IBA | located in, IDA PMID:18694560; IEA
- csp-2: located in, EXP PMID:19575016; IEA
- csp-3: located in, IDA PMID:18776901; IEA
- csq-1 (Calsequestrin): located in, IDA PMID:11058082
- cul-2: is active in, IBA | located in, IDA PMID:10587644; IEA
- cutc-1: located in, ISS PMID:18723824
- cuti-1: located in, IDA PMID:19357781; IEA
- cwn-1: located in, EXP PMID:22022276; IEA
- cyb-1: is active in, IBA | located in, IDA PMID:19829076; IDA PMID:23578927; IEA
- cyb-3: is active in, IBA | located in, IDA PMID:19829076
- cyk-3: is active in, IBA | located in, IDA (part of sperm) PMID:11683918; IEA
- cyn-5 (Peptidyl-prolyl cis-trans isomerase 5): located in, IDA PMID:12215411; IEA
- cysl-1: is active in, IBA | located in, HDA (part of body wall muscle cell) PMID:21611156
- cyy-1 (Cyclin-Y): located in, EXP PMID:20510931; IEA
- D1007.4: located in, HDA (part of body wall muscle cell) PMID:21611156
- D2063.1 (alcohol dehydrogenase): is active in, IBA | located in, HDA (part of body wall muscle cell) PMID:21611156
- daf-16: located in, EXP PMID:11381260; EXP PMID:11747825; EXP PMID:15767565; EXP PMID:15888317; 10 more
- daf-18: located in, EXP PMID:22916028; IEA
- daf-2 (Insulin-like receptor subunit beta;Protein kinase domain-containing protein;receptor protein-tyrosine kinase): located in, IDA (part of germ line) PMID:24120884
- daf-3: located in, IDA PMID:9334330; IEA
- daf-36: is active in, IBA | located in, IDA PMID:16563875
- daf-5 (Ski protein homolog): is active in, IBA | located in, IDA PMID:14681186
- daf-8: located in, EXP PMID:20081192; IEA
- daf-9: is active in, IBA | located in, IDA PMID:11740945
- daz-1 (DAZ protein 1): is active in, IBA | located in, IDA PMID:15572146
- dcap-1: located in, EXP PMID:16267265; IEA
- dcn-1: is active in, IBA | located in, IDA PMID:15988528
- dcr-1: is active in, IBA | located in, IDA PMID:25490268
- dcs-1: located in, IDA PMID:16207815
- ddi-1: is active in, IBA | located in, IDA PMID:27528192; IEA
- ddl-1: located in, IDA PMID:22265419; IEA
- dhc-1: located in, IDA PMID:15616192
- dhp-2: located in, IDA PMID:11167013; IEA
- dhs-7: located in, ISS PMID:25961505
- did-2: located in, IDA PMID:26596346
- djr-1.1: is active in, IBA | located in, IDA PMID:22523093; IEA
- djr-1.2: is active in, IBA | located in, IDA PMID:22523093; IEA
- dkf-1: located in, EXP PMID:16613841; IDA PMID:16613842; IEA
- dkf-2: located in, EXP PMID:17728253; IDA PMID:19371715; IEA
- dlk-1: is active in, IBA | located in, EXP PMID:26657059; IEA
- dnc-1: located in, IDA PMID:9778526
- dnc-2: is active in, IBA | located in, IDA PMID:17947426
- dohh-1 (Deoxyhypusine hydroxylase): located in, IC
- dpff-1: located in, EXP PMID:28940692; IEA
- dpy-19: located in, IDA PMID:11023868
- dre-1: is active in, IBA | located in, IDA PMID:17336909; IEA
- drh-3: is active in, IBA | located in, IDA PMID:19804758
- dsc-1: located in, IDA PMID:16236771; IEA
- dss-1: located in, IDA PMID:18471277; IEA
- dyrb-1: is active in, IBA | located in, IDA PMID:17908918; IDA PMID:21173218; IEA
- eak-6: located in, EXP PMID:16839187; IEA
- eat-16: is active in, IBA | located in, IDA PMID:10421631
- eff-1: located in, IDA PMID:15753035
- egg-3 (Protein tyrosine phosphatase-like protein egg-3): located in, EXP PMID:17869112; EXP PMID:17869113; EXP PMID:19879147; EXP PMID:19879842; 2 more
- egl-10: is active in, IBA | located in, IDA PMID:8548815
- egl-4: located in, EXP PMID:20220099; EXP PMID:22319638; IMP PMID:23874221; EXP PMID:23954825; 2 more
- egl-9: located in, EXP PMID:22252129; IEA
- ego-1: located in, IDA PMID:19804758
- ego-2: located in, IDA PMID:24785082; IEA
- eif-2Bgamma: located in, IDA PMID:10391248; IEA
- eif-3.G: located in, IDA PMID:34323215; IEA
- eif-3.K: located in, IDA PMID:22590572; IEA
- eipr-1 (EARP-interacting protein 1): located in, EXP PMID:27191843; IEA
- ekl-1: located in, IDA PMID:19804758
- elli-1: located in, IDA (part of germ line; part of germline precursor cell) PMID:28182654; IEA
- elpc-1: located in, IDA PMID:19593383; IEA
- elpc-3: is active in, IBA | located in, ISS
- epg-2: located in, IDA PMID:20550938; EXP PMID:24140420; EXP PMID:28806108; IEA
- epg-3: located in, IDA PMID:20550938; IEA
- epg-4: located in, EXP PMID:20550938; IEA
- epg-5: is active in, IBA | located in, IDA PMID:20550938; IEA
- epg-6 (Ectopic P granules protein 6): located in, IDA PMID:21802374; IEA
- epg-7: located in, IDA PMID:23530068
- epg-8: located in, IDA PMID:21116129
- epn-1: located in, IDA PMID:23861060; IEA
- era-1 (Embryonic mRna (mRNA) Anterior): located in, IDA PMID:25821955
- ergo-1: is active in, IBA | located in, IDA PMID:22548001; IEA
- erh-2: located in, EXP PMID:31147388; IDA PMID:31216475; IEA
- eri-1: is active in, IBA | located in, IDA PMID:14961122; IDA PMID:18438419; IEA
- eri-12: located in, HDA (part of body wall muscle cell) PMID:21611156
- evl-20 (ADP-ribosylation factor-like protein 2): is active in, IBA | located in, IDA PMID:12015966; IEA
- exc-9: is active in, IBA | located in, IDA PMID:18384766
- exos-1: located in, IDA PMID:18692039
- exos-2: located in, IDA PMID:18692039
- exos-3: located in, IDA PMID:18692039; IEA
- F22B5.10: located in, HDA (part of body wall muscle cell) PMID:21611156
- F22B8.7: located in, IDA PMID:19528325
- F22F7.7: is active in, IBA | located in, HDA (part of body wall muscle cell) PMID:21611156
- F25H2.12: located in, HDA (part of body wall muscle cell) PMID:21611156
- F25H2.4: located in, HDA (part of body wall muscle cell) PMID:21611156
- F26A3.4: located in, HDA (part of body wall muscle cell) PMID:21611156
- F37H8.5: located in, HDA (part of body wall muscle cell) PMID:21611156
- F44F1.6: is active in, IBA | located in, IDA PMID:19167332
- F46F11.1: located in, HDA (part of body wall muscle cell) PMID:21611156
- F47F2.1: located in, HDA (part of body wall muscle cell) PMID:21611156
- F53E2.2: is active in, IBA | located in, IDA PMID:11901171
- famh-136: is active in, IBA | located in, HDA (part of body wall muscle cell) PMID:21611156; IEA
- far-7: located in, IDA (part of excretory cell) PMID:19828452
- fax-1: located in, EXP PMID:10648229; IEA
- feh-1: is active in, IBA | located in, EXP PMID:11896189; IEA
- fem-3: located in, IDA (part of germ line) PMID:21571224
- fic-1: located in, IDA PMID:27138431
- fmo-2: located in, IDA (part of intestinal cell) PMID:20430011
- fog-2: located in, IDA PMID:11076749
- fog-3: is active in, IBA | located in, IDA (part of germ cell) PMID:21571637
- frk-1: located in, IDA PMID:15958510; IEA
- ftt-2: is active in, IBA | located in, EXP PMID:16777605; IDA PMID:16860373; NAS PMID:17098225; IEA
- fzy-1: located in, IDA PMID:12498686; IEA
- gana-1: is active in, IBA | located in, IDA PMID:15676072
- gap-1: located in, NAS PMID:9334333; IEA
- gap-2: located in, NAS PMID:9619631; IEA
- gars-1: is active in, IBA | located in, IEA; ISS
- gck-1: is active in, IBA | located in, IDA (part of excretory canal) PMID:25743393; IEA
- gck-3: is active in, IBA | located in, IDA PMID:20595048; IEA
- gen-1: located in, ISS PMID:20661466
- gex-2: located in, EXP PMID:11877381; IEA
- gla-3: located in, IDA PMID:16912277
- gld-1: located in, IDA PMID:8948583
- gld-2: located in, IDA PMID:12239571; IEA
- gld-3: is active in, IBA | located in, IDA PMID:12431376; IEA
- gld-4: is active in, IDA PMID:19339688; IDA PMID:25217583 | located in, IEA
- glf-1 (Amine oxidase domain-containing protein): located in, IDA PMID:19751718
- glh-1: located in, IDA PMID:17699606; EXP PMID:21402787; IEA
- glh-3: located in, EXP PMID:21402787; IEA
- glh-4: located in, IDA PMID:10851135
- glo-2: located in, IDA PMID:22916203; IEA
- glp-1 (glp-1/Notch intracellular domain): located in, IDA PMID:15911573; IDA PMID:9015263
- glrx-3: located in, HDA (part of body wall muscle cell) PMID:21611156
- gls-1: located in, IEA | part of, IDA PMID:25217583
- gob-1: located in, IDA PMID:16197937
- got-1.2: located in, IDA PMID:29649217; IEA
- gpa-12: is active in, IBA | located in, IDA PMID:12646136
- gro-1: located in, IDA PMID:11560893
- gsk-3: is active in, IBA | located in, ISS PMID:10444600
- gskl-1: is active in, IBA | located in, IDA PMID:35635101; IEA
- gsp-2: is active in, IBA | located in, IDA PMID:12837290; IEA
- gsp-3: is active in, IBA | located in, IDA (part of spermatid) PMID:22042574; IEA
- gsp-4: is active in, IBA | located in, IDA (part of spermatid) PMID:22042574; IEA
- gsy-1: is active in, IBA | located in, IDA PMID:24982189
- gtap-2: located in, EXP PMID:37313686; IEA
- gtsf-1: located in, HDA (part of body wall muscle cell) PMID:21611156
- gyg-1 (Glycogenin-1): is active in, ISS; IBA | located in, HDA (part of body wall muscle cell) PMID:21611156; IDA PMID:24982189; ISS; IEA
- ham-1: located in, IDA PMID:23946438; EXP PMID:26703426; IDA PMID:8951066; IEA
- har-1: located in, HDA (part of body wall muscle cell) PMID:21611156
- hcp-4 (HoloCentric chromosome binding Protein): located in, IDA PMID:11402064; IDA (existence overlaps mitotic interphase) PMID:28122936
- hda-1: located in, IDA PMID:11940660; IDA PMID:32934238; IEA
- hda-4: is active in, IBA | located in, ISS PMID:12054517
- henn-1: is active in, IBA | located in, IDA PMID:22548001; IDA PMID:22829772; IEA
- hgo-1: located in, HDA (part of body wall muscle cell) PMID:21611156
- his-24: located in, IDA PMID:17210650; EXP PMID:22083954; IEA
- hizr-1: located in, IDA PMID:28095401; IEA
- hlh-10 (Helix-loop-helix protein 10): located in, IDA PMID:19632181; IEA
- hlh-2: located in, IDA PMID:15282161
- hlh-30: located in, IDA PMID:23604316; IDA PMID:24882217; IDA PMID:27184844; IDA PMID:27875098; 3 more
- hmp-1: located in, EXP PMID:25938815; IEA
- hrpk-1: is active in, IBA | located in, EXP PMID:31584932; IEA
- hsf-1: located in, IDA PMID:22265419; IEA
- hsp-1: is active in, IBA | located in, IDA PMID:17189267
- hsp-12.1: is active in, IBA | located in, HDA (part of body wall muscle cell) PMID:21611156
- hsp-12.2: is active in, IBA | located in, IDA PMID:11001875
- hsp-12.6: is active in, IBA | located in, IDA PMID:11001875
- hsp-16.2: is active in, IBA | located in, IDA PMID:11001875; IEA
- hsp-90: located in, IDA PMID:12950278
- icd-1: located in, NAS PMID:22957041; ISS; IEA
- icd-2: is active in, IBA | located in, NAS PMID:22957041; ISS; IEA
- ifb-2 (Intermediate filament protein ifb-2): located in, IDA PMID:18452552; IEA
- ifc-2: located in, IDA PMID:12204276; IDA PMID:18452552; IEA
- ife-1: located in, IDA PMID:11641215; IEA
- ifet-1: is active in, IBA | located in, EXP PMID:19786575; EXP PMID:23264733; IEA
- ify-1: located in, IDA (part of germ cell) PMID:23578927; IEA
- ikb-1: located in, HDA (part of body wall muscle cell) PMID:21611156
- ikke-1: located in, IDA PMID:29255173; IEA
- ima-1: located in, IDA PMID:11311162; IEA
- ima-2: located in, IDA PMID:11311162; IDA PMID:12221121; IEA
- ima-3: located in, IDA PMID:11311162; IEA
- immt-1 (MICOS complex subunit MIC60-1): located in, EXP PMID:20578245; IEA
- immt-2: located in, EXP PMID:20578245; IEA
- inpp-1: located in, IDA PMID:26365196
- inpp-5K: is active in, IBA | located in, IDA PMID:19781942; IEA
- inx-3: located in, IDA PMID:12679112
- ipla-2: located in, IDA (part of intestinal cell) PMID:24854345
- jkk-1 (Dual specificity mitogen-activated protein kinase kinase jkk-1): located in, IDA PMID:10393177; IEA
- jnk-1: is active in, IBA | located in, IDA PMID:10393177; IEA
- kdp-1: located in, IDA PMID:19638405
- kgb-1 (GLH-binding kinase 1): is active in, IBA | located in, IDA PMID:17699606; IEA
- kin-18: is active in, IBA | located in, IDA (existence overlaps WBls:0000006; existence overlaps WBls:0000007; existence overlaps WBls:0000008) PMID:23064028
- kin-19: is active in, IBA | located in, IDA PMID:21127398
- kin-29: is active in, IBA | located in, IDA PMID:11832225; IDA PMID:15840165; IEA
- klc-2: is active in, IBA | located in, IDA PMID:19605495; IEA
- klf-1: located in, EXP PMID:31346165; IEA
- laf-1: located in, IDA PMID:19361491; EXP PMID:26015579; IEA
- lec-10: located in, IDA PMID:21115491
- lec-6: located in, IDA PMID:21115491
- lec-9 (Galectin): located in, IDA PMID:21115491
- lem-3: is active in, IBA | located in, IDA PMID:22383942; IDA PMID:29463814; EXP PMID:29879106; IEA
- leo-1: located in, EXP PMID:24721716; IEA
- lep-2: located in, EXP PMID:26811380; IEA
- let-363: is active in, IBA | located in, IDA PMID:12225660; IEA
- let-502: is active in, IBA | located in, EXP PMID:12006612; IDA PMID:14522875; IEA
- let-70: is active in, IBA | located in, EXP PMID:26952214; IEA
- let-711: located in, IDA (part of germ cell) PMID:23843623
- let-756 (Protein let-756): is active in, IBA | located in, IDA (part of body wall muscle cell; part of neuron) PMID:16487967
- let-92: located in, IDA PMID:17218259; IEA
- let-99: located in, EXP PMID:12223405; IEA
- lev-11: located in, IDA PMID:11901171; IEA
- lgc-26: located in, IDA PMID:15936276
- lgg-1: located in, IDA PMID:12958363; EXP PMID:19377305; IDA PMID:20523114; IDA PMID:29255173; 1 more
- lgg-2: located in, IDA PMID:20523114; IEA
- lgg-3: located in, NAS PMID:24185444; IEA
- lin-10: is active in, IBA | located in, IDA PMID:10359617; EXP PMID:22252129; IEA
- lin-18: located in, IDA PMID:24975394
- lin-23: is active in, IBA | located in, IDA PMID:15082545; IDA PMID:18287204; IEA
- lin-25: located in, IDA PMID:9806929; IEA
- lin-28: is active in, IBA | located in, IDA PMID:21297634; EXP PMID:26811380; IDA PMID:9054503; IEA
- lin-41 (Protein lin-41): located in, IDA PMID:10882102; IDA PMID:25167051; IEA
- lin-42: located in, IDA PMID:10550049; IEA
- lin-46: is active in, IBA | located in, IDA PMID:15073154
- lin-5: located in, IDA PMID:10629219; IDA PMID:18234174
- lin-66: is active in, IBA | located in, IDA PMID:17139256
- lipl-4: part of, IDA PMID:23392608
- lis-1: is active in, IBA | located in, IDA PMID:15331665; IEA
- lit-1: is active in, IBA | located in, IDA PMID:15066285; IDA PMID:20624379; IDA PMID:25548171; IEA
- lpin-1: located in, IDA PMID:19494125
- lrk-1: located in, IDA PMID:17346966; IEA
- lsm-1: located in, IDA PMID:26150554; IEA
- lsm-4: located in, IDA PMID:26150554; IEA
- lst-4: located in, IDA PMID:21148288; EXP PMID:21494661; EXP PMID:22272187; IEA
- ltah-1.1: located in, EXP PMID:9774412; IEA
- ltd-1: is active in, IBA | located in, IDA PMID:12204272; HDA (part of body wall muscle cell) PMID:21611156; IEA
- M01E5.4: located in, HDA (part of body wall muscle cell) PMID:21611156
- M18.3: located in, HDA (part of body wall muscle cell) PMID:21611156
- M79.2: located in, HDA (part of body wall muscle cell) PMID:21611156
- madd-3: located in, EXP PMID:27123983; IEA
- mafr-1 (Repressor of RNA polymerase III transcription MAF1): located in, IDA PMID:27986570
- mai-1: located in, IDA PMID:16897438; IEA
- mak-1 (MAP kinase-activated protein kinase mak-1): is active in, IBA | located in, IDA (part of body wall muscle cell; adjacent to striated muscle dense body) PMID:25851606; IEA
- mak-2: is active in, IBA | located in, IDA PMID:19737525; IEA
- math-33 (Ubiquitin carboxyl-terminal hydrolase 7): located in, IDA PMID:23209443; IEA
- mau-2: located in, IDA PMID:15539489; IEA
- max-2: is active in, IBA | located in, EXP PMID:19023419; IEA
- mbk-2: is active in, IBA | located in, IDA PMID:12967564; IDA (part of oocyte) PMID:16338136; IDA PMID:17869113
- mccc-2: located in, HDA (part of body wall muscle cell) PMID:21611156
- mcp-1: is active in, IBA | located in, IDA PMID:21507950; IEA
- mdt-28: located in, EXP PMID:28603670; IEA
- meg-3: located in, IDA PMID:25535836
- mei-1: is active in, IBA | located in, EXP PMID:16338136; IEA
- mei-2: located in, IDA PMID:10809666
- mek-1: located in, IC PMID:11013217
- mel-11: is active in, IBA | located in, IDA PMID:14522875
- mel-26: is active in, IBA | located in, IDA PMID:16169482; IDA PMID:19361490
- met-2: located in, IDA PMID:22939621; IEA
- mex-3 (Growth-regulating factor;K Homology domain-containing protein): located in, IDA PMID:8861905; IEA
- mex-5 (Zinc finger protein mex-5): located in, IDA PMID:10882103; IDA PMID:12588843; EXP PMID:18199581; IEA
- mex-6: located in, IDA PMID:12588843; ISS; IEA
- mig-2: located in, IDA PMID:9298900
- mig-23: located in, IDA PMID:14688791
- mig-38: located in, EXP PMID:22732572; IEA
- mig-39: located in, IMP (part of germ cell) PMID:25446539; IEA
- mig-5: located in, IDA PMID:16899238; EXP PMID:17196955; EXP PMID:26795562; IEA
- mkk-4: located in, IDA PMID:15707898; IEA
- mlc-4: is active in, IBA | located in, IDA PMID:19675126; IEA
- mlc-5: located in, EXP PMID:19675126; IEA
- mlp-1: located in, HDA (part of body wall muscle cell) PMID:21611156
- mml-1: located in, IDA PMID:24699255; IDA PMID:27001890; IEA
- mnk-1 (MAP kinase-interacting serine/threonine-protein kinase mnk-1): is active in, IBA | located in, EXP PMID:19528325; IEA
- mom-4: is active in, IBA | located in, HDA (part of body wall muscle cell) PMID:21611156
- mpk-1: is active in, IBA | located in, IDA PMID:18073423; IEA
- mrck-1: is active in, IBA | located in, IDA PMID:19675126; EXP PMID:27451898; IEA
- msi-1: is active in, IBA | located in, IDA PMID:11122376; IEA
- mtm-3: is active in, IBA | located in, IDA PMID:25124690; ISS; IEA
- mtm-6: is active in, IBA | located in, EXP PMID:14565969; IEA
- mtm-9: is active in, IBA | located in, EXP PMID:14565969; IEA
- mut-16: located in, IDA PMID:12906791
- mxl-2: located in, IDA PMID:27001890; IEA
- mxl-3: located in, IDA PMID:29113111; IEA
- myrf-1: located in, IDA PMID:21989027; EXP PMID:28441531; IEA
- myrf-2: located in, EXP PMID:28441531; IEA
- nap-1 (Nucleosome assembly protein 1-like 1): located in, IDA PMID:23255046; IEA
- natc-1: located in, IDA PMID:25330323; IEA
- nck-1: is active in, IBA | located in, IDA PMID:21443870
- ncl-1: located in, IDA PMID:18652816; IDA PMID:9508766; IEA
- ndrr-1: is active in, IBA | located in, HDA (part of body wall muscle cell) PMID:21611156
- ned-8: is active in, IBA | located in, IDA PMID:13679921; IEA
- nekl-2: located in, EXP PMID:25523392; IEA
- nekl-3: located in, EXP PMID:25523392; IEA
- nfyb-1: located in, IDA PMID:15704008; IDA PMID:17574230; IEA
- nfyc-1: located in, IDA PMID:15704008; IDA PMID:17574230; IEA
- nhr-49: located in, IDA PMID:25474470
- nobh-1 (RNA-binding protein NOB1): located in, HDA (part of body wall muscle cell) PMID:21611156; IEA
- nop-1: located in, IDA PMID:22918944; IEA
- nos-2 (Nanos-type domain-containing protein): located in, IDA PMID:10518502
- npl-4.1: located in, EXP PMID:18728180; IEA
- npl-4.2: located in, EXP PMID:18728180; IEA
- npp-10: located in, IDA PMID:20335358
- nsy-1: is active in, IDA PMID:15625192
- num-1: located in, IDA PMID:11134025; IDA PMID:18493060
- odr-8: located in, EXP PMID:24603482; IEA
- oma-1 (CCCH-type zinc finger protein oma-1): located in, IDA PMID:11702779; IDA PMID:12296824; EXP PMID:12781695; EXP PMID:16289132; 3 more
- oma-2: located in, IDA PMID:11702779; IDA PMID:12296824; EXP PMID:16611242; IEA
- osm-10: located in, IDA PMID:10066248
- osm-6: located in, IDA PMID:9475731
- pab-1 (Polyadenylate-binding protein): located in, IDA PMID:24367695; IDA PMID:27689799; IEA | part of, IDA PMID:25217583
- pab-2: located in, IEA | part of, IDA PMID:25217583
- pah-1: located in, EXP PMID:10928216; IEA
- pak-1: is active in, IBA | located in, EXP PMID:19023419; IEA
- pam-1: located in, IDA PMID:20599902; IEA
- pan-1: located in, IDA PMID:22342905; EXP PMID:23682709; EXP PMID:33950834; IEA
- par-1: is active in, IBA | located in, IDA PMID:7758115
- par-3: located in, IDA PMID:8521491; IEA
- par-4: located in, IDA PMID:10704392
- par-5 (14-3-3 domain-containing protein;14-3-3-like protein 1): is active in, IBA | located in, IDA PMID:11784094; NAS PMID:16777605; IDA PMID:16860373; IEA
- par-6: located in, EXP PMID:9834192; IEA
- parg-2: is active in, IBA | located in, IDA PMID:17188026; IEA
- parn-1: located in, IDA PMID:26919432; IEA
- pas-7: located in, IDA PMID:20405020; IEA
- pat-12: located in, EXP PMID:21130760; IEA
- pcm-1: is active in, IBA | located in, IDA PMID:18977240
- pct-1: is active in, IBA | located in, EXP PMID:20510931; IEA
- pdhk-2: located in, IDA (part of muscle cell) PMID:22848591
- pdr-1: is active in, IBA | located in, IDA PMID:16204351
- pes-1: located in, IDA PMID:8162851; IEA
- pes-10: located in, IDA PMID:7607073; IEA
- pfd-1: is active in, IBA | located in, IDA PMID:18062952; HDA (part of body wall muscle cell) PMID:21611156; IEA
- pfd-3: is active in, IBA | located in, IDA PMID:18062952; IEA
- pfd-6: is active in, IBA | located in, IDA PMID:18062952; IEA
- pfk-1.2: located in, IEA; ISS
- phaf-1: located in, HDA (part of body wall muscle cell) PMID:21611156; ISS; IEA
- phf-5: located in, IDA PMID:12359262
- pid-1: located in, IDA PMID:24696453; EXP PMID:31147388; IDA PMID:31216475; IEA
- pid-3: located in, EXP PMID:31147388; IDA PMID:31216475; IEA
- pie-1: located in, EXP PMID:30279189; IEA
- pig-1: located in, IDA PMID:16774992; IEA
- piki-1: is active in, IBA | located in, IDA PMID:22272187; IEA
- pin-2: is active in, IBA | located in, IDA PMID:9885243; IEA
- pink-1: located in, IDA PMID:19251702
- pir-1: located in, EXP PMID:33378643; IEA
- pix-1: is active in, IBA | located in, IDA PMID:24732978
- pkc-3: located in, EXP PMID:9422779; EXP PMID:9716526; IEA
- plk-1: is active in, IBA | located in, IDA PMID:10660671; IDA PMID:18199581; EXP PMID:18305005; EXP PMID:18316412; 3 more
- plk-2: is active in, IBA | located in, IDA PMID:18199581; IEA
- pmk-2: is active in, IBA | located in, IDA PMID:11703092; IEA
- pmk-3: is active in, IBA | located in, IDA PMID:15707898; EXP PMID:26657059; IEA
- png-1: located in, IDA PMID:20130186; IEA; ISS
- pop-1: located in, IDA PMID:10380924; IEA
- pos-1: located in, IDA PMID:9834181; IEA
- ppfr-1: is active in, IBA | located in, IDA (existence starts and ends during meiotic cell cycle; existence starts and ends during mitotic cell cycle) PMID:23918937; IEA
- pph-4.1: is active in, IBA | located in, IDA (existence overlaps interphase) PMID:11896188; IEA
- pph-5: located in, IDA PMID:21878498; IEA
- pph-6: is active in, IBA | located in, IDA PMID:20040490; IEA
- pptr-1: located in, EXP PMID:19249087; IEA
- pqm-1: located in, IDA PMID:23911329; EXP PMID:31532389; IEA | part of, IDA (existence overlaps adult organism) PMID:27401555
- pqn-41: located in, EXP PMID:22363008; IEA
- prdx-2: located in, IDA PMID:19064914; IEA
- prmt-1: located in, IDA PMID:24140420; IEA
- pry-1: located in, IDA PMID:12023307; IDA PMID:17276345
- ptl-1: located in, HDA (part of body wall muscle cell) PMID:21611156
- ptp-2: is active in, IBA | located in, IDA PMID:20380830; IEA
- puf-5: is active in, IBA | located in, IDA PMID:17234175; IEA
- puf-6: is active in, IBA | located in, ISS PMID:11858839
- puf-9: is active in, IBA | located in, IEA; ISS PMID:11858839
- pyp-1: located in, IDA PMID:17981157; IEA
- rab-6.1: located in, IDA PMID:22992455
- rack-1: located in, IDA PMID:19158384; IDA PMID:21124943
- rars-1: is active in, IBA | located in, IEA; ISS
- rbg-3: located in, IDA PMID:16054097
- rcan-1: is active in, IBA | located in, ISS PMID:12684004
- rde-12: located in, IDA PMID:24684931; IEA
- rde-8: located in, IDA (part of germ line) PMID:25635455
- ref-2: located in, EXP PMID:19386265; IEA
- rfl-1: is active in, IBA | located in, IDA PMID:19528325; IEA
- rgef-1: located in, IDA PMID:21482356
- ric-19: located in, IDA PMID:11029035; IEA
- rig-6: located in, EXP PMID:28901288; IEA
- rin-1: located in, IDA PMID:23900541
